microRNA set: pancreatic cancer
Species: Mus musculus
Database: miEAA, MNDR mature

microRNAs (3):
- mmu-miR-107-3p
- mmu-miR-138-5p
- mmu-miR-31-5p
